# Memory Disorders

Organism: Homo sapiens
Source: DisGeNET, curated associations
Class: Mental or Behavioral Dysfunction

Associated genes (43):
- IGF2 (insulin like growth factor 2): score 0.50; CTD; 1 papers
- MAPT (microtubule associated protein tau): score 0.50; CTD; 5 papers
- APP (amyloid beta precursor protein): score 0.32; CTD; 16 papers
- ACHE (acetylcholinesterase (Yt blood group)): score 0.31; CTD; 1 papers
- AVP (arginine vasopressin): score 0.30; CTD; 1 papers
- BCL2 (BCL2 apoptosis regulator): score 0.30; CTD; 1 papers
- CHD1 (chromodomain helicase DNA binding protein 1): score 0.30; CTD; 1 papers
- CHRM1 (cholinergic receptor muscarinic 1): score 0.30; CTD; 1 papers
- CHRNA7 (cholinergic receptor nicotinic alpha 7 subunit): score 0.30; CTD; 1 papers
- COMT (catechol-O-methyltransferase): score 0.30; CTD; 1 papers
- DRD2 (dopamine receptor D2): score 0.30; CTD; 1 papers
- GABRA5 (gamma-aminobutyric acid type A receptor subunit alpha5): score 0.30; CTD; 1 papers
- GRPR (gastrin releasing peptide receptor): score 0.30; CTD; 1 papers
- HLA-DPB1 (major histocompatibility complex, class II, DP beta 1): score 0.30; CTD; 1 papers
- HTR1A (5-hydroxytryptamine receptor 1A): score 0.30; CTD; 1 papers
- HTR6 (5-hydroxytryptamine receptor 6): score 0.30; CTD; 1 papers
- HTR7 (5-hydroxytryptamine receptor 7): score 0.30; CTD; 1 papers
- IL1B (interleukin 1 beta): score 0.30; CTD; 1 papers
- INS (insulin): score 0.30; CTD; 1 papers
- LNPEP (leucyl and cystinyl aminopeptidase): score 0.30; CTD; 1 papers
- MDK (midkine): score 0.30; CTD; 1 papers
- MIF (macrophage migration inhibitory factor): score 0.30; CTD; 1 papers
- NQO2 (N-ribosyldihydronicotinamide:quinone dehydrogenase 2): score 0.30; CTD; 1 papers
- NPY (neuropeptide Y): score 0.30; CTD; 1 papers
- PRKN (parkin RBR E3 ubiquitin protein ligase): score 0.30; CTD; 1 papers
- PNOC (prepronociceptin): score 0.30; CTD; 1 papers
- PSEN1 (presenilin 1): score 0.30; CTD; 2 papers
- REL (REL proto-oncogene, NF-kB subunit): score 0.30; CTD; 1 papers
- SLC6A3 (solute carrier family 6 member 3): score 0.30; CTD; 1 papers
- SLC6A4 (solute carrier family 6 member 4): score 0.30; CTD; 2 papers
- STAT3 (signal transducer and activator of transcription 3): score 0.30; CTD; 1 papers
- SYP (synaptophysin): score 0.30; CTD; 1 papers
- VEGFA (vascular endothelial growth factor A): score 0.30; CTD; 1 papers
- KL (klotho): score 0.30; CTD; 2 papers
- AKAP5 (A-kinase anchoring protein 5): score 0.30; CTD; 1 papers
- MAGI2 (membrane associated guanylate kinase, WW and PDZ domain containing 2): score 0.30; CTD; 1 papers
- SIGMAR1 (sigma receptor chaperone 1): score 0.30; CTD; 1 papers
- HRH3 (histamine receptor H3): score 0.30; CTD; 1 papers
- GIT1 (GIT ArfGAP 1): score 0.30; CTD; 1 papers
- CALY (calcyon neuron specific vesicular protein): score 0.30; CTD; 1 papers
- SPHK2 (sphingosine kinase 2): score 0.30; CTD; 1 papers
- SLC17A7 (solute carrier family 17 member 7): score 0.30; CTD; 1 papers
- SLC17A6 (solute carrier family 17 member 6): score 0.30; CTD; 1 papers

UMLS: C0025261
